Circadian Rhythms
Rattus norvegicus, SMPDB, Enrichment Map gene sets

Identifier: SMP0090831
Note: members projected from human orthologs

Genes (5):
- Clock (clock circadian regulator)
- Cry1 (cryptochrome circadian regulator 1)
- Csnk1e (casein kinase 1, epsilon)
- Npr1 (natriuretic peptide receptor 1)
- Per1 (period circadian regulator 1)
